# P-type ion transporter activity

Organism: Danio rerio
Source: Gene Ontology annotations
Aspect: molecular function
Evidence codes: IEA electronic annotation

Enables the transfer of a solute or solutes from one side of a membrane to the other according to the reaction: ATP + H2O = ADP + phosphate, to directly drive the transport of ions across a membrane. The reaction is characterized by the transient formation of a high-energy aspartyl-phosphoryl-enzyme intermediate.

Genes annotated directly (1):
- atp13a3 (ATPase 13A3): enables, IEA

Further genes annotated to more specific terms (13):
- atp2b3a (ATPase plasma membrane Ca2+ transporting 3a)
- atp7b (ATPase copper transporting beta)
- si:dkey-28b4.8 (si:dkey-28b4.8)
- atp2b2 (ATPase plasma membrane Ca2+ transporting 2)
- atp1a3a (ATPase Na+/K+ transporting subunit alpha 3a)
- atp2a3 (ATPase sarcoplasmic/endoplasmic reticulum Ca2+ transporting 3)
- atp2b1b (ATPase plasma membrane Ca2+ transporting 1b)
- atp2a2b (ATPase sarcoplasmic/endoplasmic reticulum Ca2+ transporting 2b)
- atp2b1a (ATPase plasma membrane Ca2+ transporting 1a)
- atp2a1l (ATPase sarcoplasmic/endoplasmic reticulum Ca2+ transporting 1, like)
- atp2c1 (ATPase secretory pathway Ca2+ transporting 1)
- atp2b3b (ATPase plasma membrane Ca2+ transporting 3b)
- atp2a2a (ATPase sarcoplasmic/endoplasmic reticulum Ca2+ transporting 2a)

Identifier: GO:0015662
Synonyms: ATPase activity, coupled to transmembrane movement of ions, phosphorylative mechanism; P-type ATPase activity
Parent terms: is a P-type transmembrane transporter activity
Child terms with annotated genes: P-type calcium transporter activity (11); P-type potassium transmembrane transporter activity (1); P-type monovalent copper transporter activity (1)
